Organism: Gallus gallus
Source: Gene Ontology annotations
Aspect: biological process
Evidence codes: IEA electronic annotation

Genes annotated directly (3):
- CADM1 (cell adhesion molecule 1): involved in, IEA
- DVL1 (dishevelled segment polarity protein 1): involved in, IEA
- PTPRD (protein tyrosine phosphatase, receptor type D): involved in, IEA

Further genes annotated to more specific terms (4):
LRP4 PCLO PCDH17 BSN

GO term: presynapse assembly
The aggregation, arrangement and bonding together of a set of components to form a presynapse.
Identifier: GO:0099054
Synonyms: presynapse biogenesis; presynaptic terminal assembly
Parent terms: is a cellular component assembly; is a presynapse organization; part of synapse assembly
Child terms with annotated genes: presynaptic membrane assembly (1); presynaptic active zone assembly (3)
